Organism: Caenorhabditis elegans
Source: WormEnrichr library Coexpression Predicted GO Molecular Function 2018
Set type: genes predicted for the term from their co-expression with genes already linked to it

Genes (42):
adr-2, arl-5, bub-3, C01G5.5, C56C10.9, cdk-1, chk-1, crn-1, dscc-1, emg-1, eri-1, evl-18, F40F8.11, F55A11.4, F56F11.4, fipp-1, fsn-1, gna-2, hmg-5, ify-1, lin-54, mdt-20, mtg-1, nstp-1, pbs-7,
pcn-1, rad-51, ran-1, rfc-3, rpac-40, rpb-3, rpb-5, rpb-8, rpt-4, swd-2.1, T12C9.7, tbp-1, tdpo-1, tsp-12, ubh-2, Y48E1C.2, Y73B6BL.29

Gene list: nucleobase-containing compound kinase activity (GO:0019205)
